Organism: Sus scrofa
Source: Gene Ontology annotations
Aspect: molecular function
Evidence codes: IBA biological aspect of ancestor; IEA electronic annotation

Genes annotated directly (2):
- CDK13 (cyclin dependent kinase 13): enables, IEA; IBA
- CDK12 (cyclin dependent kinase 12): enables, IEA; IBA

Genes annotated directly: enables, IEA (8):
- BRD4 (bromodomain containing 4)
- CCNK (cyclin K)
- CDK1 (cyclin dependent kinase 1)
- CDK11 (cyclin dependent kinase 11)
- CDK7 (cyclin dependent kinase 7)
- CDK8 (cyclin dependent kinase 8)
- CDK9 (cyclin dependent kinase 9)
- DYRK1A (dual specificity tyrosine phosphorylation regulated kinase 1A)

GO term: RNA polymerase II CTD heptapeptide repeat kinase activity
Catalysis of the reaction: ATP + RNA polymerase II large subunit CTD heptapeptide repeat (consensus YSPTSPS) = ADP + H+ + phosphorylated RNA polymerase II.
Identifier: GO:0008353
Synonyms: RNA polymerase II carboxy-terminal domain kinase activity
Parent terms: is a protein serine/threonine kinase activity; is a RNA polymerase II CTD heptapeptide repeat modifying activity
Child terms with annotated genes: RNA polymerase II CTD heptapeptide repeat S5 kinase activity (1)
